# germline cell cycle switching, mitotic to meiotic cell cycle (GO:0051729)

Organism: Mus musculus
Source: miEAA, GO Annotations indirect mature

microRNAs (11):
- mmu-miR-297b-3p
- mmu-miR-301b-3p
- mmu-miR-3074-1-3p
- mmu-miR-466a-3p
- mmu-miR-466d-3p
- mmu-miR-466e-3p
- mmu-miR-466n-3p
- mmu-miR-467f
- mmu-miR-467g
- mmu-miR-669f-3p
- mmu-miR-669m-3p
